Set: MP_METABOLIC_ACIDOSIS
Species: Mus musculus
Database: MSigDB 2026.2.Mm, Mammalian Phenotype Ontology
Description: decreased pH and bicarbonate concentration in tissues and/or body fluids caused when the body produces too much acid or when the kidneys are not removing enough acid from the body, as in diarrhea or in kidney disease
Exact source: MP:0012551

Members (13):
Klhl3, Cul3, Wnk4, Car2, Slc4a4, Sod2, mt-Nd6, Nos1, Slc4a1, Kcnj1, Hacd2, Ren1, Slc12a1
